# methyl-CpNpG binding

Organism: Arabidopsis thaliana
Source: Gene Ontology annotations
Aspect: molecular function
Evidence codes: IDA direct assay; ISS sequence or structural similarity

Binding to a methylated cytosine/unspecified/guanine trinucleotide.

Genes annotated directly (4):
- SUVH4 (histone-lysine N-methyltransferase, H3 lysine-9 specific SUVH4-like protein): enables, IDA PMID:17239600
- SUVH6 (SU(VAR)3-9 homolog 6): enables, IDA PMID:17239600
- VIM1 (Zinc finger (C3HC4-type RING finger) family protein): enables, IDA PMID:17239600; ISS
- VIM3 (Zinc finger (C3HC4-type RING finger) family protein): enables, IDA PMID:17239600

Genes annotated directly: enables, ISS (4):
- ORTHL (ORTHRUS-like protein)
- VIM2 (Zinc finger (C3HC4-type RING finger) family protein)
- VIM4 (Zinc finger (C3HC4-type RING finger) family protein)
- VIM5 (zinc finger (C3HC4-type RING finger) family protein)

Identifier: GO:0010428
Parent terms: is a nucleotide binding
